Organism: Rattus norvegicus
Source: Alliance of Genome Resources disease annotations
Evidence codes: IEA electronic annotation

Associated genes (1):
- G6pd (glucose-6-phosphate dehydrogenase): implicated via orthology, IEA based on G6pdx (Mmu)

Disease: favism
A glucosephosphate dehydrogenase deficiency characterized by a hemolytic reaction to consumption of broad beans.
Identifier: DOID:13628
Synonyms: Favisms; nonspherocytic hemolytic anemia due to G6PD deficiency
Parent terms: is a X-linked monogenic disease; is a congenital nonspherocytic hemolytic anemia; is a glucosephosphate dehydrogenase deficiency; is a Plant Poisoning; is a Foodborne Diseases
